Organism: Mus musculus
Source: Gene Ontology annotations
Aspect: biological process
Evidence codes: IMP mutant phenotype

Genes annotated directly (1):
- Umod (uromodulin): acts upstream of or within, IMP PMID:21081491; IMP PMID:21737451

Further genes annotated to more specific terms (90):
- Ap3b1 (adaptor-related protein complex 3, beta 1 subunit)
- Ap3d1 (adaptor-related protein complex 3, delta 1 subunit)
- Ap4m1 (adaptor-related protein complex AP-4, mu 1)
- Ate1 (arginyltransferase 1)
- Atg14 (autophagy related 14)
- Atp13a2 (ATPase type 13A2)
- Becn1 (beclin 1, autophagy related)
- Cd81 (CD81 antigen)
- Clu (clusterin)
- Depdc5 (DEP domain containing 5)
- Gcc2 (GRIP and coiled-coil domain containing 2)
- Gga3 (golgi associated, gamma adaptin ear containing, ARF binding protein 3)
- Glmp (glycosylated lysosomal membrane protein)
- Gnptab (N-acetylglucosamine-1-phosphate transferase, alpha and beta subunits)
- Gpr155 (G protein-coupled receptor 155)
- Hdac6 (histone deacetylase 6)
- Hgs (HGF-regulated tyrosine kinase substrate)
- Hspa8 (heat shock protein family A (Hsp70) member 8)
- Igf2r (insulin-like growth factor 2 receptor)
- Igtp (interferon gamma induced GTPase)
- Irgm1 (immunity-related GTPase family M member 1)
- Irgm2 (immunity-related GTPase family M member 2)
- Kat5 (K(lysine) acetyltransferase 5)
- Kcmf1 (potassium channel modulatory factor 1)
- Kics2 (KICSTOR subunit 2)
- Kptn (kaptin)
- Lamp2 (lysosomal-associated membrane protein 2)
- Lamtor1 (late endosomal/lysosomal adaptor, MAPK and MTOR activator 1)
- Lamtor4 (late endosomal/lysosomal adaptor, MAPK and MTOR activator 4)
- Lamtor5 (late endosomal/lysosomal adaptor, MAPK and MTOR activator 5)
- Laptm5 (lysosomal-associated protein transmembrane 5)
- Lhcgr (luteinizing hormone/choriogonadotropin receptor)
- Lmbrd1 (LMBR1 domain containing 1)
- Lypla1 (lysophospholipase 1)
- Lyset (lysosomal enzyme trafficking factor)
- M6pr (mannose-6-phosphate receptor, cation dependent)
- Mat2a (methionine adenosyltransferase 2A)
- Mfsd1 (major facilitator superfamily domain containing 1)
- Mon1a (MON1 homolog A, secretory traffciking associated)
- Mon1b (MON1 homolog B, secretory traffciking associated)
- Mon2 (MON2 homolog, regulator of endosome to Golgi trafficking)
- Nbr1 (NBR1, autophagy cargo receptor)
- Ncoa4 (nuclear receptor coactivator 4)
- Ndp (Norrie disease (pseudoglioma) (human))
- Nedd4 (neural precursor cell expressed, developmentally down-regulated 4)
- Nlk (nemo like kinase)
- Nprl2 (NPR2 like, GATOR1 complex subunit)
- Ogt (O-linked N-acetylglucosamine (GlcNAc) transferase (UDP-N-acetylglucosamine:polypeptide-N-acetylglucosaminyl transferase))
- Pik3c3 (phosphatidylinositol 3-kinase catalytic subunit type 3)
- Pik3r4 (phosphoinositide-3-kinase regulatory subunit 4)
- Prkaa1 (protein kinase, AMP-activated, alpha 1 catalytic subunit)
- Prkaa2 (protein kinase, AMP-activated, alpha 2 catalytic subunit)
- Prmt1 (protein arginine N-methyltransferase 1)
- Ptpn23 (protein tyrosine phosphatase, non-receptor type 23)
- Rab7 (RAB7, member RAS oncogene family)
- Rnf152 (ring finger protein 152)
- Rptor (regulatory associated protein of MTOR, complex 1)
- Rraga (Ras-related GTP binding A)
- Rragc (Ras-related GTP binding C)
- Rtn4 (reticulon 4)
- Samtor (S-adenosylmethionine sensor upstream of mTORC1)
- Scarb2 (scavenger receptor class B, member 2)
- Sh3bp4 (SH3-domain binding protein 4)
- Sh3glb1 (SH3-domain GRB2-like B1 (endophilin))
- Smurf1 (SMAD specific E3 ubiquitin protein ligase 1)
- Snf8 (SNF8, ESCRT-II complex subunit, homolog (S. cerevisiae))
- Snx16 (sorting nexin 16)
- Sorl1 (sortilin-related receptor, LDLR class A repeats-containing)
- Sort1 (sortilin 1)
- Sqstm1 (sequestosome 1)
- Stam (signal transducing adaptor molecule (SH3 domain and ITAM motif) 1)
- Szt2 (SZT2 subunit of KICSTOR complex)
- Ubr4 (ubiquitin protein ligase E3 component n-recognin 4)
- Vps25 (vacuolar protein sorting 25)
- Vps28 (vacuolar protein sorting 28)
- Vps36 (vacuolar protein sorting 36)
- Vps37a (vacuolar protein sorting 37A)
- Vps37b (vacuolar protein sorting 37B)
- Vps37c (vacuolar protein sorting 37C)
- Vps37d (vacuolar protein sorting 37D)
- Vps41 (VPS41 HOPS complex subunit)
- Vps4a (vacuolar protein sorting 4A)
- Vps53 (VPS53 GARP complex subunit)
- Vps54 (VPS54 GARP complex subunit)
- Vps8 (VPS8 CORVET complex subunit)
- Wdr24 (WD repeat domain 24)
- Ywhag (tyrosine 3-monooxygenase/tryptophan 5-monooxygenase activation protein, gamma polypeptide)
- Zdhhc12 (zinc finger, DHHC domain containing 12)
- Zdhhc19 (zinc finger, DHHC domain containing 19)
- Zfyve16 (zinc finger, FYVE domain containing 16)

GO term: protein localization to vacuole
A process in which a protein is transported to, or maintained at, a location in a vacuole.
Identifier: GO:0072665
Synonyms: protein localisation to vacuole
Parent terms: is a protein localization to organelle
Child terms with annotated genes: protein targeting to vacuole (54); protein transport to vacuole involved in ubiquitin-dependent protein catabolic process via the multivesicular body sorting pathway (6); protein localization to lysosome (61); protein localization to vacuolar membrane (2)
